# Lower limb hyperreflexia

Organism: Homo sapiens
Source: DisGeNET, all sources
Class: Finding

Score 0.1 to 0.3 (38):
- ABCD1 (ATP binding cassette subfamily D member 1)
- KIF1A (kinesin family member 1A)
- CAPN1 (calpain 1)
- CYP27A1 (cytochrome P450 family 27 subfamily A member 1)
- GCH1 (GTP cyclohydrolase 1)
- GJB1 (gap junction protein beta 1)
- IFRD1 (interferon related developmental regulator 1)
- KIF5A (kinesin family member 5A)
- LBR (lamin B receptor)
- MECP2 (methyl-CpG binding protein 2)
- MT-TE (mitochondrially encoded tRNA glutamic acid)
- PSEN1 (presenilin 1)
- ALDH18A1 (aldehyde dehydrogenase 18 family member A1)
- SPG7 (SPG7 matrix AAA peptidase subunit, paraplegin)
- TAF1 (TATA-box binding protein associated factor 1)
- TH (tyrosine hydroxylase)
- VCP (valosin containing protein)
- KDM5C (lysine demethylase 5C)
- PDE8B (phosphodiesterase 8B)
- DPM1 (dolichyl-phosphate mannosyltransferase subunit 1, catalytic)
- ST3GAL5 (ST3 beta-galactoside alpha-2,3-sialyltransferase 5)
- USP8 (ubiquitin specific peptidase 8)
- SLC33A1 (solute carrier family 33 member 1)
- LARGE1 (LARGE xylosyl- and glucuronyltransferase 1)
- FARS2 (phenylalanyl-tRNA synthetase 2, mitochondrial)
- KIF1C (kinesin family member 1C)
- AFG3L2 (AFG3 like matrix AAA peptidase subunit 2)
- TREX1 (three prime repair exonuclease 1)
- DKK1 (dickkopf Wnt signaling pathway inhibitor 1)
- ZFYVE26 (zinc finger FYVE-type containing 26)
- ATL1 (atlastin GTPase 1)
- MSTO1 (misato mitochondrial distribution and morphology regulator 1)
- REEP1 (receptor accessory protein 1)
- SELENOI (selenoprotein I)
- CYP2U1 (cytochrome P450 family 2 subfamily U member 1)
- NIPA1 (NIPA magnesium transporter 1)
- SUMF1 (sulfatase modifying factor 1)
- KY (kyphoscoliosis peptidase)

UMLS: C1836696
